Organism: Mus musculus
Source: miEAA, miRPathDB GO Molecular function mature

microRNAs (2):
mmu-miR-3093-5p, mmu-miR-710

microRNA set: nucleoside-triphosphatase activity
